Organism: Macaca mulatta
Source: Gene Ontology annotations
Aspect: biological process
Evidence codes: IBA biological aspect of ancestor; IEA electronic annotation; ISS sequence or structural similarity

Genes annotated directly (3):
- BRCA1 (BRCA1 DNA repair associated): involved in, IEA; ISS
- DCAF5 (DDB1 and CUL4 associated factor 5): involved in, IBA
- WDTC1 (WD and tetratricopeptide repeats 1): involved in, IBA

Genes annotated directly: involved in, IEA (11):
KIF12, ACADVL, UBR4, ERLIN2, TRIB3, PLPBP, KLHL25, APOC1, ERLIN1, COP1, ANGPTL4

Further genes annotated to more specific terms (2):
PIBF1, SIRT1

GO term: negative regulation of fatty acid biosynthetic process
Any process that stops, prevents, or reduces the frequency, rate or extent of the chemical reactions and pathways resulting in the formation of fatty acids.
Identifier: GO:0045717
Synonyms: down regulation of fatty acid biosynthetic process; down-regulation of fatty acid biosynthetic process; downregulation of fatty acid biosynthetic process; negative regulation of fatty acid anabolism; negative regulation of fatty acid biosynthesis; negative regulation of fatty acid formation
Parent terms: is a regulation of fatty acid biosynthetic process; is a negative regulation of fatty acid metabolic process; is a negative regulation of lipid biosynthetic process
Regulates: negatively regulates fatty acid biosynthetic process
Child terms with annotated genes: negative regulation of prostaglandin biosynthetic process (2)
